Organism: Homo sapiens
Source: miEAA, GO Annotations indirect mature

microRNAs (24):
- hsa-miR-889-3p
- hsa-miR-4443
- hsa-miR-6797-5p
- hsa-miR-6515-5p
- hsa-miR-1265
- hsa-miR-1255a
- hsa-miR-7109-5p
- hsa-miR-6752-5p
- hsa-miR-3177-3p
- hsa-miR-6751-5p
- hsa-miR-1249-5p
- hsa-miR-6803-5p
- hsa-miR-4452
- hsa-miR-1275
- hsa-miR-3663-3p
- hsa-miR-2392
- hsa-miR-1255b-5p
- hsa-miR-6835-5p
- hsa-miR-183-3p
- hsa-miR-744-5p
- hsa-miR-7110-5p
- hsa-miR-4665-5p
- hsa-miR-6842-5p
- hsa-miR-8081

microRNA set: xylulose metabolic process (GO:0005997)
